# Stalk cells, Gut

Organism: Homo sapiens
Source: singleCellBase
Tissue: Gut

Markers, PMID 32060101 (4):
- VWF (von Willebrand factor)
- SELP (selectin P)
- CD36 (CD36 molecule (CD36 blood group))
- ACKR1 (atypical chemokine receptor 1 (Duffy blood group))

Papers: Single-Cell Genomic Characterization Reveals the Cellular Reprogramming of the Gastric Tumor Microenvironment
